Organism: Sus scrofa
Source: Gene Ontology annotations
Aspect: cellular component
Evidence codes: IBA biological aspect of ancestor; IDA direct assay; IEA electronic annotation

Genes annotated directly (5):
- FRMPD1 (FERM and PDZ domain containing 1): colocalizes with, IBA; IEA
- GAB1 (GRB2 associated binding protein 1): is active in, IEA
- INSC (INSC spindle orientation adaptor protein): colocalizes with, IEA | located in, IEA
- MYO6 (myosin VI): located in, IDA PMID:12857860
- RHOA (ras homolog family member A): located in, IDA (part of oocyte) PMID:25485583; IEA

Genes annotated directly: located in, IEA (89):
TSC1, MYL12B, GAD1, CTSZ, BFSP2, MYO9B, ARF6, SNCA, MYO1D, CRIP2, NEDD9, CD302, EPB41, NEDD4, HMCN1, BFSP1, MYO1C, A0A8W4FKB0, PSEN1, FGA, HIP1R, SPTAN1, MELK, TRIP10, EPB41L2,
KIF21A, LOC102165807, PTK2, TRAF6, MYL9, EPB41L3, ASTN2, HMCN2, AXIN1, SPTA1, GIPC1, FGFR2, MARCKS, SPTB, RIC8A, FNBP1L, DBNL, MKLN1, EPS8, RYR1, KDF1, GNAI1, PXN, CTTN, C2CD5,
FNBP1, F1SCI4, KANK1, ILK, MYH9, RASAL3, FGF1, SPTBN2, STOX1, NRBP1, NUMA1, FAM110A, CEP85, FIGNL2, CTNNB1, DBN1, CTTNBP2, ACTR1A, PAFAH1B1, OR2C1, CNKSR1, DCTN4, FER, SPINK5, RIC8B,
PPFIA1, MYO10, KCNC3, EPB41L1, ITPR2, FMN2, NCL, COBLL1, PHLDB2, DST, MYO7A, LASP1, PTK2B, DCTN1

Genes annotated directly: is active in, IBA (17):
ACTR2 CLIP1 CLIP2 CLIP3 CLIP4 ECT2 GPSM1 IQGAP2 IQGAP3 KIAA1614 NLRP5 PARD3B PARD6A PARD6G PFN4 SPIRE1 TBCB

Genes annotated directly: is active in, IBA | located in, IEA (8):
- CYTIP (cytohesin 1 interacting protein)
- ERMN (ermin)
- FAM110C (family with sequence similarity 110 member C)
- GPSM2 (G protein signaling modulator 2)
- IQGAP1 (IQ motif containing GTPase activating protein 1)
- PARD3
- PARD6B
- SPIRE2 (spire type actin nucleation factor 2)

Further genes annotated to more specific terms (104):
- A0A287B522
- A0A8W4FE76
- ACTB (actin beta)
- ACTN2 (actinin alpha 2)
- ACTN3 (actinin alpha 3)
- ARHGAP19 (Rho GTPase activating protein 19)
- ARPC5 (actin related protein 2/3 complex subunit 5)
- ARPC5L (actin related protein 2/3 complex subunit 5 like)
- ASPH (aspartate beta-hydroxylase)
- BSN (bassoon presynaptic cytomatrix protein)
- C2CD2L (C2CD2 like)
- CAP1 (cyclase associated actin cytoskeleton regulatory protein 1)
- CAPZA1 (capping actin protein of muscle Z-line subunit alpha 1)
- CAPZA2 (capping actin protein of muscle Z-line subunit alpha 2)
- CAPZA3 (capping actin protein of muscle Z-line subunit alpha 3)
- CAPZB (capping actin protein of muscle Z-line subunit beta)
- CDH1 (cadherin 1)
- CDH2 (cadherin 2)
- CIB2 (calcium and integrin binding family member 2)
- CLASP1 (cytoplasmic linker associated protein 1)
- CORO1A (coronin 1A)
- COTL1 (coactosin like F-actin binding protein 1)
- DLC1 (DLC1 Rho GTPase activating protein)
- DMTN (dematin actin binding protein)
- DSTN (destrin, actin depolymerizing factor)
- EEF1A1 (eukaryotic translation elongation factor 1 alpha 1)
- EMD (emerin)
- ERC1 (ELKS/RAB6-interacting/CAST family member 1)
- ERC2 (ELKS/RAB6-interacting/CAST family member 2)
- EXOC1 (exocyst complex component 1)
- EXOC2 (exocyst complex component 2)
- EXOC3 (exocyst complex component 3)
- EXOC3L1 (exocyst complex component 3 like 1)
- EXOC3L2 (exocyst complex component 3 like 2)
- EXOC3L4 (exocyst complex component 3 like 4)
- EXOC4 (exocyst complex component 4)
- EXOC5 (exocyst complex component 5)
- EXOC6 (exocyst complex component 6)
- EXOC6B (exocyst complex component 6B)
- EXOC7 (exocyst complex component 7)
- EXOC8 (exocyst complex component 8)
- FCHSD1 (FCH and double SH3 domains 1)
- FLOT1 (flotillin 1)
- FLOT2 (flotillin 2)
- GMFB (glia maturation factor beta)
- GYPC (glycophorin C)
- HCLS1 (hematopoietic cell-specific Lyn substrate 1)
- HIP1 (huntingtin interacting protein 1)
- KNCN (kinocilin)
- KRT19 (keratin 19)
- LANCL2 (LanC like glutathione S-transferase 2)
- LLGL2
- MED28 (mediator complex subunit 28)
- MISP (mitotic spindle positioning)
- MYH2 (myosin, heavy chain 2, skeletal muscle, adult)
- MYO1A (myosin IA)
- MYO5B (myosin VB)
- MYRIP (myosin VIIA and Rab interacting protein)
- MYZAP (myocardial zonula adherens protein)
- NF2 (NF2, moesin-ezrin-radixin like (MERLIN) tumor suppressor)
- NOS2 (nitric oxide synthase 2)
- PHLDB1 (pleckstrin homology like domain family B member 1)
- PJVK (pejvakin)
- PKD2 (polycystin 2, transient receptor potential cation channel)
- PLEKHH2 (pleckstrin homology, MyTH4 and FERM domain containing H2)
- PLS1 (plastin 1)
- PPP1R9B (protein phosphatase 1 regulatory subunit 9B)
- RAPGEF3 (Rap guanine nucleotide exchange factor 3)
- RIMBP2 (RIMS binding protein 2)
- RIMS1 (regulating synaptic membrane exocytosis 1)
- RIMS3 (regulating synaptic membrane exocytosis 3)
- RSL1D1 (ribosomal L1 domain containing 1)
- RTKN (rhotekin)
- SAMD14 (sterile alpha motif domain containing 14)
- SAPCD2 (suppressor APC domain containing 2)
- SEPTIN1 (septin 1)
- SEPTIN10 (septin 10)
- SEPTIN11 (septin 11)
- SEPTIN12 (septin 12)
- SEPTIN14 (septin 14)
- SEPTIN2 (septin 2)
- SEPTIN3 (septin 3)
- SEPTIN4 (septin 4)
- SEPTIN5 (septin 5)
- SEPTIN6 (septin 6)
- SEPTIN7 (septin 7)
- SEPTIN8 (septin 8)
- SEPTIN9 (septin 9)
- SH3BP1 (SH3 domain binding protein 1)
- SHROOM1 (shroom family member 1)
- SHROOM2 (shroom family member 2)
- SHROOM4 (shroom family member 4)
- SLC2A1 (solute carrier family 2 member 1)
- SLC4A1 (solute carrier family 4 member 1)
- SNX9 (sorting nexin 9)
- SPTBN1 (spectrin beta, non-erythrocytic 1)
- SPTBN4 (spectrin beta, non-erythrocytic 4)
- SPTBN5 (spectrin beta, non-erythrocytic 5)
- STIMATE (STIM activating enhancer)
- TMC2 (transmembrane channel like 2)
- TMOD1 (tropomodulin 1)
- TNFAIP2 (TNF alpha induced protein 2)
- TRPC4 (transient receptor potential cation channel subfamily C member 4)
- VCL (vinculin)

GO term: cell cortex
The region of a cell that lies just beneath the plasma membrane and often, but not always, contains a network of actin filaments and associated proteins.
Identifier: GO:0005938
Parent terms: is a cytoplasm; part of cell periphery
Child terms with annotated genes: exocyst (15); septin ring (9); cortical cytoskeleton (73); septin complex (13); cortical endoplasmic reticulum (4); cell cortex region (18)
